# translational readthrough

Organism: Homo sapiens
Source: Harmonizome dataset GO Biological Process Annotations 2015
Set type: biological process

The continuation of translation beyond a stop codon by the use of a special tRNA that recognizes the UAG and UGA codons as modified amino acids, rather than as termination codons. (Gene Ontology, GO_0006451)

Genes (7):
DIO2, EEFSEC, PSTK, SECISBP2, SELENOT, SEPSECS, TRNAU1AP

Link: http://amigo.geneontology.org/amigo/term/GO:0006451
